Organism: Homo sapiens
Source: Enrichr library Rummagene kinases
Set type: gene sets mined from supplementary tables of open-access papers
Resource: https://rummagene.com/

Genes (11):
AK3 CD28 CYBRD1 CYTH3 DCPS DHX40 DR1 HAT1 NAA15 SCOC TENM1

Gene list: PMC10265161-ACEL-22-e13841-s002.pdf-474-RYK RYK
Study: PMC10265161
